Organism: Rattus norvegicus
Source: Gene Ontology annotations
Aspect: biological process
Evidence codes: IBA biological aspect of ancestor; IEA electronic annotation; ISO sequence orthology; ISS sequence or structural similarity

Genes annotated directly (11):
- Prr5 (proline rich 5): involved in, IBA
- Mtor (mechanistic target of rapamycin kinase): acts upstream of or within, ISO | involved in, ISS; IBA; ISO
- Pik3ca (phosphatidylinositol-4,5-bisphosphate 3-kinase, catalytic subunit alpha): acts upstream of or within, ISO
- Mapkap1 (MAPK associated protein 1): involved in, ISS; IBA; IEA; ISO
- Pink1 (PTEN induced kinase 1): involved in, IEA; ISO
- Mlst8 (MTOR associated protein MLST8): involved in, ISS; ISO
- Sesn2 (sestrin 2): acts upstream of or within, ISO
- Syap1 (synapse associated protein 1): involved in, IBA; IEA; ISO
- Prr5l (proline rich 5 like): involved in, ISS; IBA; ISO
- Sesn3 (sestrin 3): involved in, ISO
- Rictor (RPTOR independent companion of MTOR, complex 2): involved in, IBA; IEA; ISO

GO term: TORC2 signaling
A series of intracellular molecular signals mediated by TORC2; TOR (rapamycin-insensitive companion of TOR) in complex with at least Rictor (regulatory-associated protein of TOR), or orthologs of, and other signaling components.
Identifier: GO:0038203
Synonyms: TORC2 signal transduction
Parent terms: is a TOR signaling
